# NONHSAG002863

Organism: Homo sapiens
Source: miEAA, NPInter mature

microRNAs (13):
- hsa-miR-204-3p
- hsa-miR-129-5p
- hsa-miR-329-3p
- hsa-miR-340-5p
- hsa-miR-494-3p
- hsa-miR-491-3p
- hsa-miR-362-5p
- hsa-miR-500b-5p
- hsa-miR-876-5p
- hsa-miR-129-2-3p
- hsa-miR-3167
- hsa-miR-296-3p
- hsa-miR-211-3p
